Set: macrophage
Species: Mus musculus (genes given as human orthologs)
Database: Harmonizome dataset BioGPS Mouse Cell Type and Tissue Gene Expression Profiles
Description: Relatively long-lived phagocytic cell of mammalian tissues, derived from blood monocyte. Macrophages from different sites have distinctly different properties. Main types are peritoneal and alveolar macrophages, tissue macrophages (histiocytes), Kupffer cells of the liver, and osteoclasts. In response to foreign materials may become stimulated or activated. Macrophages play an important role in killing of some bacteria, protozoa, and tumour cells, release substances that stimulate other cells of the immune system, and are involved in antigen presentation. May further differentiate within chronic inflammatory lesions to epithelioid cells or may fuse to form foreign body giant cells or Langhans giant cells. (BRENDA Tissue and Enzyme Source Ontology, BTO_0000801)
Set type: cell type or tissue
Association: gene-cell type or tissue associations by differential expression of gene across cell types and tissues
Measurement: gene expression by microarray

High expression (1315):
VMP1, OGFR, HIRA, GLIPR1, RASA4, SKIL, AOAH, LYN, NFKBIB, USP18, DCP2, ATF6B, ZC3H12A, ZC3H12C, ZC3H12D, IGSF6, IFNB1, PTPN23, MSR1, TTC17, SCARF1, IL1A, IL1B, IL10, IL15,
HCK, RAB5C, EMP3, ACOD1, CLEC4E, CLEC4D, USB1, CD5L, PACC1, ADAM8, SLC4A1AP, IFI44, TNF, UBE2L6, TRERF1, CH25H, ARHGAP22, GNA15, TMEM132D, CYBB, IL12B, IFIH1, GSAP, LPXN, RHBDF2,
NOS2, XYLT2, PIK3R6, TICAM2, ZNF319, GMIP, MMP12, IL18BP, RAB7B, PSTPIP1, ICAM1, TET2, RDH13, FCGR3A, TRAF1, ELL2, EBI3, MS4A6A, TRIB1, NDUFB8, SAA3P, ZNF263, TNFSF9, ETV3, SPHK2,
RASSF4, TPCN2, PLEKHM3, GPATCH3, MTHFR, MCOLN2, MX2, MX1, APOBR, PCDH7, ATF3, NCKAP1L, CXCL1, CXCL2, TNFAIP3, TNFAIP2, TNIP3, TNFSF10, TNIP2, MED15, SIGLEC1, FOLR2, SLC15A3, RAP2B, CCL2,
CCL3, CCL4, OR10A2, SBNO2, TREX1, NOD2, IFNAR2, IFNAR1, IRAK3, MITF, EHD1, ZEB2, CCRL2, LACC1, DHX58, SLC16A10, PTGES, VIPAS39, CD14, HEATR6, FCGR1A, IKBKE, PLAGL2, METRNL, HLX,
EIF2AK2, PUF60, P2RY2, P2RY6, DOT1L, ZRANB3, CD300E, PLEKHO2, AZI2, TM6SF1, OAS1, OAS3, OASL, IRF2, IRF7, TNFRSF1B, CD40, CXCL11, CXCL16, GLA, YJU2, TLR2, SLAMF9, SLAMF7, NAV1,
SLC11A2, CCR5, ATP2B1, PLD4, SOCS3, IL1RN, TARM1, GPR84, METTL6, SRGAP2, TAF15, ZNF705A, ADORA2B, SH3BP2, SLC33A2, ARMC5, RPS9, SLC2A6, SPI1, CXCL10, PHF11, C3AR1, TNFRSF11A, GBP5, STAT2,
PRPF38B, RALGAPA2, LY9, AFF1, CAPZA2, CFLAR, PIK3AP1, RASGEF1B, NLRP3, ADAM15, CD72, EPS15, AIDA, MAP3K8, SNX10, ENTPD7, DGLUCY, MAPK6, SLC4A7, INO80D, MMP17, FBRS, UBAP2L, FBXO39, IFIT2,
CCDC59, IGF1, VPS37C, PARP9, ARAP1, SLFN5, IL27, BCL3, TMEM219, SASH1, PDCD10, NPC2, CPD, YPEL5, SSH3, ZBTB7A, ABCC1, FYB1, BAX, GTF2F1, CLEC1A, MYD88, IFI16, LY96, NFKBIA,
TICAM1, IFIT3, TRIM21, MAN2C1, RPL36, NRROS, NFKBIZ, COTL1, ITPKB, SDC4, CYFIP1, STARD3, ADAM17, SMCR8, GADD45B, MAF, SUSD6, TFE3, INO80B, TBC1D13, RNF31, VPS9D1, RNF149, EVI2A, RTP4,
NRP2, FCER1G, BCL2L11, RAP1B, ZC3HAV1, TMEM106A, TUT7, CMPK2, TASL, ABI1, ADAR, GLRX, PARP14, SPAG11B, CTTNBP2NL, STAM2, SAMTOR, APOBEC1, NPY, M6PR, KIAA2013, OAS2, AHSA1, NAGPA, ADGRE1,
DYNC1I2, PTPRA, SIRPA, GPR85, MAN2B2, ISG15, RAP2C, EEA1, RBPJ, MEF2A, PID1, TIMM10B, TLR7, DHX38, CYTH4, GVINP1, GRN, PLOD1, AP1S1, BCL2A1, MDM2, MYO1E, ZFP36, FBXO10, LAIR1,
C1QB, RAB31, BAK1, C1QA, ELOA, LGALS3BP, KLF6, BNIP2, C1QL4, HCLS1, CSF1R, FRMD4B, PTGER4, IRGM, USP8, RNF135, TAOK3, IRF9, ENOX2, NMT1, BRD2, PI4K2A, STX11, FAM174C, TANK,
SLC12A4, CPNE2, PIP4P1, CTSB, LGALS8, SMARCC2, MCUB, TYROBP, MRPS18C, SFPQ, CTSC, MYSM1, ASCC3, SLC49A3, TMEM179B, RNF213, BST2, LILRB3, PIGU, TMEM184B, FBXW11, TCIRG1, LONRF3, CFP, TRPV2,
IL10RB, PIKFYVE, CLCN7, SLC35F6, IRF5, SLC7A8, HLA-G, CLEC12A, DAXX, EEFSEC, PLAUR, GPR146, AIF1, RGS1, GPR65, NFKBIE, AP5Z1, RELB, NFKB2, SLC11A1, MFSD12, CYSLTR1, SLFNL1, MALT1, CSF2RA,
RSAD2, SLC38A12, DPEP3, CABP2, STAB1, ZMYND15, ARL11, PEAK1, C5AR1, LCP2, CD84, GPNMB, TEX35, KCNK13, ACTMAP, MYO1F, SULT6B1, SLC37A2, MMP25, DDX28, CD68, PYM1, REL, FBXO4, ORAI1,
XKR8, ARHGAP31, CCL5, PTAFR, DPEP2, STING1, TREM2, CD274, TMEM141, GUCA1A, FPR1, FPR2, CTBS, LIPG, CD300LD, SNX20, TOR3A, IL6, TFEC, SLC9A8, EXOC3L4, ELOB, GDF7, ZNF688, POU2F2,
ZBTB21, DOK1, POMP, CSF3, CDK18, KLF7, ALG3, VPS51, OLR1, CCR3, TIFA, GUSB, DDX24, SLFN13, BLVRA, WDFY2, HARBI1, CFL1, RHOG, PRKRIP1, CX3CR1, TLR1, DENR, NUPR2, PLEK,
KLHDC4, MAP1S, FAM50B, NDST2, CKLF, ALDH3B1, ZSWIM6, VAT1, UTY, ANKRD33B, ZFAND2B, C6orf62, OSGIN2, MPEG1, FBXW2, LETM1, LGALS3, CCDC9, RAB14, GAS7, CCDC71, FKBP15, ZNF384, CEP350, CDKN1A,
SP2, DHX29, C1QC, PF4, TLR4, FTH1, RAB32, MPP1, GBP2, PLTP, TBK1, ANAPC2, CARD19, TMEM192, UBE2F, MALAT1, SHTN1, SNF8, MOCOS, CDC37, NCLN, FUS, DUSP16, MGAT5, APBB1IP,
ZNF710, TBCCD1, USP4, PSMD10, GNA13, CACUL1, DOK2, PTPN3, SLC13A3, PRDX5, PTPRE, BTBD17, LAMTOR5, SERTAD1, RAB29, CTSS, SBF2, INSL6, MMS22L, DUSP1, CMTR1, FGD3, MTDH, MYL12A, CLEC2D,
PNPT1, FNBP1L, IQGAP1, MDFIC, ZNF276, CALCRL, CEP170, CCDC88B, CSTB, SLFN12L, MLKL, ZFYVE26, PILRB, MAFB, IFIT1, S1PR2, DNASE1L1, RALB, RHPN1, MAPKAPK2, ANTXR2, SFT2D1, SGK3, NFXL1, ITPRIPL2,
CCDC93, DAB2, THOC1, THAP7, DSE, ANKFY1, STX4, SMG9, RADX, IDUA, ZBP1, CTSD, LIMS1, SLC39A1, ATP6AP2, HGSNAT, VPS35L, PPP1R18, EFHD2, TRIM8, SH3PXD2B, ECE2, CCNT1, PDXK, HMOX2,
CHRNA2, CMTM3, TRIM25, TM9SF4, KCNN4, MAP3K20, LILRB4, ZNFX1, ST3GAL1, PDE4D, NCSTN, BCL6, LRCH1, CEP15, MED6, HTATIP2, MVP, BATF2, CWC15, ATP7A, PTPN7, HSD17B12, ENDOV, CD44, DONSON,
MAFF, MARCKSL1, TRAFD1, CCNL1, RIPK2, NAIP, RNF111, RIT1, CHST7, ITGAM, OTP, NKX6-3, CHST14, CD200R1, FGR, IL3RA, MEFV, OTUB1, GPATCH2L, TMEM273, SLC68A1, SP100, IL10RA, DCLRE1C, CGAS,
NUDT13, FRRS1, TNFSF12, SNX8, DRAM1, NCF4, TUT1, HAVCR2, MOCS1, FGD2, CD93, CSF2RBP1, SMPDL3B, RBBP8, MLLT6, ARL5C, PIK3CG, FCGR2A, SLAMF8, OR10K2, PTCHD1, BLNK, GDF3, CYP4F3, PIM1,
MAN1C1, SLC8B1, FAS, ICOSLG, MOB1B, STAT1, LPCAT2, STAP1, MRPL3, STARD9, RAB3IL1, SLC16A6, MIDEAS, GPR108, TCEANC2, RNF19B, AFG3L1P, CNIH4, GSDMD, TAB2, SELPLG, ABRAXAS2, SLC10A3, PER1, WASHC4,
PIGS, ACTR2, PTPN12, SLC15A4, PARP12, MYO9B, DENND1A, MTMR14, PISD, WRAP73, CBL, CAPG, IFITM3, RNF139, RCE1, ST18, MICALL2, RABGEF1, BTK, OSBPL8, OSM, ACTR3, ZNF639, SAFB2, BRI3,
TMC3, MFHAS1, TEP1, OR3A2, WNK1, CYBC1, LTBR, RASA1, RC3H1, SNX12, SKAP2, ZDHHC20, RTF2, SNX18, DOCK8, CEBPD, PLCG2, OR1L6, CTSZ, GLE1, OR2H2, IK, UNC93B1, CIAO3, NEURL3,
TGIF1, PSEN2, SNX1, PPP2R2A, TNIP1, GBP7, NAB1, STX16, MOB3C, PDGFB, PLEKHM2, PPP4R1, ANP32A, P2RX4, CCND1, SIRPB1, C9orf72, SPEM2, TAPBP, PTGS2, DPP7, WDR81, ARFGEF2, SYNGR1, MAP3K2,
ART1, S100A4, SNX2, HMOX1, SLC6A6, GLG1, TMX1, SEMA4D, STIM2, CD47, TRIOBP, NOP14, LITAF, NECAP2, AKAP10, REXO1, CAMK2D, TMEM68, EIF5B, NLRP12, B2M, PSME1, CLIC4, NADK, HERPUD2,
C1orf52, PSMA6, NPHP3, VPS18, APLF, FAM162B, DNAJB14, ARL8A, NSD3, STK40, PLEKHO1, C19orf47, CASP1, POMK, KDM4A, LAMP2, BROX, OR2AK2, CCR2, LPAR6, VPS50, SAT1, ASPH, LAG3, BACH1,
TNNI3K, TMEM167A, ALOX5AP, NKAIN1, RBM43, ITGB2, ARSK, NTPCR, OR6C75, ZNF653, TRMT44, WDR91, DENND1C, CDK20, CUEDC1, CSF2RB, CSF3R, TMEM86B, TRPM2, LAT2, ANPEP, TMEM81, RNASE6, STEAP3, SMIM3,
PARP11, TAL1, ORAI2, ADAM33, TMEM171, TMF1, RRAD, NCF1, RENBP, CHPF2, GDF15, BST1, USP40, ITGA5, TAS1R1, SERPINB8, ANGPTL2, USF1, COMMD5, KDM5D, EP300, CIITA, DCK, DCLRE1A, RNF122,
FAM241A, NAGLU, MECR, ZNF513, SH3TC1, TRIM41, BIN3, SLC25A45, BLOC1S6, UNK, MNT, CA13, SWAP70, RASGEF1C, ZC3H7A, PLOD3, PLIN2, SETD1B, FES, CDC42, PPP1R12C, GTF3C5, SYK, RAB8B, SLU7,
DUSP5, GNG5, EHD4, CAMK1, OR5C1, BRPF1, GBP4, TTC21A, METAP1D, CNDP2, SESTD1, AP3B1, TLR3, ARPC4, FNIP1, SLC61A1, ARRB2, NLRC5, OSTF1, ARHGEF7, ITPRIPL1, MCOLN1, EMILIN2, SQSTM1, TXN,
STRADA, MRC1, COMMD10, VPS26C, DHRS3, ATP5IF1, LAMTOR1, ATAD5, CERS6, CCDC71L, SMAD2, PCSK7, TRIM36, ADCY10, MAPK7, VWA5A, BDP1, CHRNA7, PELI1, BCL10, DENND4B, GRIN2D, OCEL1, GNAI2, NFYA,
TOR1AIP2, IER5, SNX24, HPGDS, DBNL, MAP2K5, DIDO1, LY86, TOR4A, UBC, DND1, DUSP2, HEXA, GPN2, PRR14, ZBTB7B, ARHGAP17, PRIMPOL, ABHD17C, MED20, CEP83, TMEM101, GPATCH1, SPRED1, ATP8B4,
RIN2, ETV6, DNAJC13, GAS2L1, SETD5, CPAP, CCDC134, UBE4A, CLN5, RNF114, NCEH1, COPS6, DHPS, MCL1, FBXO38, MRPS30, BIRC3, FARSA, LRMDA, STXBP2, HTRA2, PLD2, ERCC2, SOD2, ESRRA,
PTGIR, CDK14, WASF2, TMEM67, ABCD1, LFNG, EZH1, LAMP1, CCDC22, FLVCR1, GLMP, ATXN7L1, LCP1, RNF207, FAF2, PPM1N, XPO6, BLOC1S4, PTGDR2, SGPP2, IFI27, KCNK6, CTSL, NUDT17, ARHGAP10,
PLEKHN1, SH3BP1, NMI, IFFO2, SNCAIP, SLC22A20P, PRAG1, RGS18, GHDC, MMP9, ZNF821, MMP13, CALHM6, PFKFB4, PRDM1, NES, CD69, RGL1, NFAM1, SPACA9, SERPINE1, PLXDC1, BNIP1, ARAP3, SPSB2,
PTPRO, DTX2, IL7R, BCO2, GAN, POFUT1, CD53, LRCH4, NUFIP2, CD86, TBC1D23, SRD5A3, DCUN1D3, PATL1, LOXL2, ZUP1, MRPL52, MARK4, CD180, ARHGDIA, PAPLN, ARHGEF33, EEF1AKMT2, TP53TG5, ZNF175,
TNFRSF14, POFUT2, ULK4, PYCARD, USP25, WDFY1, OR8D1, IFNLR1, NMNAT1, TPTE2, MACIR, C15orf40, ZSWIM8, SLC10A7, PIP5K1B, CDC42EP4, LRRFIP2, MYADM, TES, PDE4B, LNPEP, TDRD7, FLRT2, LRRC8C, STXBP3,
LPIN2, ISM2, BTAF1, NLRP1, PSMD8, SCAMP2, RTL1, C2orf68, TEN1, LGMN, CTDNEP1, GRIK4, UBR4, VAV1, RNF13, TPM3, AOPEP, AP3S2, SLC35E4, DOCK4, NEU1, NCOA5, TSPAN17, SLC41A2, FAIM,
ABCC3, JMJD1C, FLII, INTS15, AP1G2, PSME2, ZNF786, WDCP, PDE8A, CYBA, CHTF18, B3GNT8, ACVR1, AGGF1, COMMD7, LAMTOR3, PML, ZMYND8, CDK9, PITRM1, ALDH1B1, SLC30A6, SCYL1, TRIM26, PICALM,
SRY, RNH1, GTF2H1, PLEKHJ1, GPS2, ANKS1A, EIPR1, TDP1, CACNG7, ASB6, QPCTL, FMNL3, ZNF597, LEMD2, CD200R1L, KATNBL1, KCTD18, VASP, MAP4K4, LPAR2, GCA, ERLIN1, BRF2, HS6ST1, ENTPD4,
ERP29, RWDD1, MOV10, C4orf51, INO80E, ITGAV, DYRK1A, ZBTB22, NOL11, ZMAT5, TRAPPC3, GCK, C1orf54, POLR3A, SPIDR, LPL, CXCR1, CEBPB, TSLIG3B, CORO7, OR5M10, GPRC5D, MYO7A, JDP2, ATF6,
WWP2, AATF, PPIL3, GABPB1, CLEC7A, ARHGAP25, TYMP, TBC1D2B, HPS4, RNASEH1, IFT57, FBXW4, RRAGC, PTPN6, AMPD3, UBA7, NR1H3, TEX101, P4HA1, CHCHD5, GDPD4, HCAR2, KCNK18, RIGI, CDYL2,
AREG, MYO1G, GPR183, FOSL1, ARHGAP4, PGF, TMEM268, MTMR11, DOK3, FFAR1, BATF, KRT16, MAD1L1, EPSTI1, CD48, PRRG2, PSMB10, MED9, FOXI1, UBTD1, TESK1, FAM111A, SAMSN1, PSEN1, DUSP4,
CD52, PRDM2, EWSR1, MTX1, ATP6V1E1, RAB35, CSK, CD302, HBEGF, RAB11FIP1, WSB1, TMEM26, NKIRAS2, UBE3A, ETV5, MITD1, CUTC, H2AC1, SCO1, CRNKL1, LHFPL2, TSEN54, ATP6V0B, MLX, CLIC1,
MAML1, VPS26A, UBTF, IL4R, ALG9, CDAN1, HR, TRIM13, CAPZB, TRIAP1, SAMD9L, KLHDC1, LENG1, EEF1G, GRIFIN, PARP4, LRIT1, WDR62, CCDC174, GRIN3B, CERS2, FBXL13, ERF, XIAP, PTBP3,
TMED5, SELENON, SLC31A2, FUCA2, RIPK3, CASP7, HDGFL3, GRAMD1A, CORO2A, HEATR5A, SGMS1, OR8B12, ST7, TUBGCP4, EAF1, PGS1, GTPBP6, ARRDC1, BBC3, ERCC3, SLC16A13, DHX8, BCL7B, TAFAZZIN, TET3,
TAP1, VIM, ELMO1, XDH, E2F3, EXOC3L1, STARD8, USP15, CYP4V2, PRKCD, MTSS1, ACER3, ARF6, IMPG1, CNPPD1

Low expression (298):
MLIP, TFF1, OR12D2, OR6S1, CPXM1, ZBTB17, ADAMDEC1, AGBL5, HMCES, GLB1L3, HCFC1, TNK2, AQP9, CYREN, FRAT2, RND1, CHP1, ISCA1, PTCH1, GSTP1, SOD3, KIF2A, XRCC5, SEMA4G, PTCRA,
CYP1B1, LMOD1, B3GNT4, CNTN2, ZNF428, ING1, NUDT8, TAF7L, GLIS2, RELT, CD8B, ARVCF, ZC3H14, FAM163B, NEDD4, TOGARAM2, C20orf173, GABRG3, SPRR2E, DENND3, KCNE3, PLA2G3, TMED6, SARS1, EXTL1,
RIC8B, UGT2B28, CCK, FBH1, RBBP7, SARDH, RFX3, IFNA4, ACY1, PAX8, DDIT4, CREB3L2, AKAP6, SPRR1A, EIF4A2, CEP76, TMEM231, RHBDL1, MFAP2, INTS7, ZDHHC23, ARHGEF18, UNC119B, FBXO36, SLC25A29,
STRBP, TMEM216, HOXD11, FBXL5, ZNF266, PDCD4, GPD1, CASR, CFAP221, FAHD1, LAPTM4B, ACAD9, PMM1, CREBBP, ITIH4, GREM2, PC, ZSCAN4, PTEN, POLR3GL, OSBP, PRICKLE4, CDKN1B, RHBDF1, OR51E2,
FOXO3, CNTROB, ACRBP, NOTCH3, ZNF518B, CNOT12, ZBTB41, SLC23A1, LGR6, SYDE2, PLEKHH2, OSTN, DAB2IP, BCL7A, ARL15, LMAN2, OXT, RECK, MREG, ATP1B1, CHST4, OGDH, CXXC5, TENM2, ABHD17A,
KIAA1217, DUSP18, DOCK9, ANKRD39, OR4C16, ARPC5L, ADAMTSL4, COL5A1, AKAP12, CACNA2D3, UBASH3A, ARHGEF15, PSMD4, XPO7, PPP1R13B, MTMR2, PABPC4, MAN2A2, GZMB, LYPLAL1, CCDC169-SOHLH2, DPCD, KCTD14, TIMM22, CPA4,
PEBP1, EHD3, RPL21, LY6G5B, ADAD2, SIX2, SCD, PPP4R4, TMEM117, TBC1D31, CHRM2, ZCCHC12, UBE2H, SPICE1, TSC22D1, OAZ1, GOLM2, NOTUM, AMOTL2, SCD5, TJP1, GFM1, ZNF383, CERS3, IVNS1ABP,
LNX2, SIPA1L1, SEC14L2, ARF1, THAP12, PRKCA, MOSPD1, PRPF6, APOO, MRPL51, GFRA1, SNRNP27, ALDH7A1, LEFTY1, SSBP3, ANAPC16, AK3, CHRNB1, PYGM, ALLC, ADAMTS2, SMCO1, F11R, PNPLA6, WNT7B,
STARD13, PXMP2, NUDT4, PLPP1, SKP1, LRRC40, OR2A14, RGS12, DCAF8, GTF2I, H2BC6, KANSL2, DACT1, RPL22L1, CDH16, PARVA, GPR152, MS4A12, ZBED5, SPHK1, PSTK, CD3G, WBP1, RHOT2, TAF3,
SGSM2, IGF1R, MOXD1, UBE2G1, VMAC, DRC1, DHRS2, LZTS2, TAS2R4, UQCRFS1, WDR17, CBY1, C7, PDE11A, CWC25, SLC22A23, KCTD15, TIMM8B, PTRHD1, LGR4, SGCZ, EYA2, TVP23B, WNT9A, MPHOSPH9,
ACVR2A, CACNA1G, PLA2G2E, PEX10, RBMS3, FITM2, SUV39H2, SLC1A4, NGRN, UROS, BMP4, ATP5PF, DYRK3, MTERF2, ZNF226, KLRK1, FAM110C, ZNF3, PTDSS2, FXR2, DENND11, ZFAND1, COX4I1, PLS1, EPHX2,
HEMK1, GNA11, NT5C3B, HEG1, IFT70B, SFT2D3, NDUFB10, KLF11, DDI1, MYO6, H2AZ2, MRPS23, BMPR1A, PAQR6, C2CD2, DDX50, DYNC2I2, HSD11B1, CTH, FBP2, RFX2, TIMP3, PTPRG
